GO term: establishment of epithelial cell polarity
Species: Homo sapiens
Database: Gene Ontology annotations
Description: The specification and formation of anisotropic intracellular organization of an epithelial cell.
Identifier: GO:0090162
Parent terms: is a establishment of cell polarity
Child terms with annotated genes: establishment of epithelial cell apical/basal polarity (9); asymmetric Golgi ribbon formation (2)
Aspect: biological process
Evidence codes: IBA biological aspect of ancestor; IDA direct assay; IEA electronic annotation; IMP mutant phenotype; ISS sequence or structural similarity

Genes annotated directly (8):
- FRMD4A (FERM domain containing 4A): involved in, IEA
- FRMD4B (FERM domain containing 4B): involved in, IEA
- PARD3 (par-3 family cell polarity regulator): involved in, ISS
- FBF1 (Fas binding factor 1): involved in, IMP PMID:18838552; IEA
- SIPA1L3 (signal induced proliferation associated 1 like 3): involved in, IDA PMID:26231217; IBA; IEA
- CYTH3 (cytohesin 3): involved in, ISS
- FERMT1 (FERM domain containing kindlin 1): involved in, IDA PMID:17012746
- CYTH1 (cytohesin 1): involved in, ISS

Further genes annotated to more specific terms (11):
- CAMSAP3 (calmodulin regulated spectrin associated protein family member 3)
- CDC42 (cell division cycle 42)
- GOLPH3 (golgi phosphoprotein 3)
- MSN (moesin)
- MYO18A (myosin XVIIIA)
- MYO9A (myosin IXA)
- NHERF1 (NHERF family PDZ scaffold protein 1)
- OPHN1 (oligophrenin 1)
- RHOA (ras homolog family member A)
- SH3BP1 (SH3 domain binding protein 1)
- SYNE4 (spectrin repeat containing nuclear envelope family member 4)
